Organism: Homo sapiens
Source: Probes & Drugs

Targets (4):
- AVPR1A (arginine vasopressin receptor 1A): biochemical pActivity 6.0
- AVPR1B (arginine vasopressin receptor 1B): cellular pActivity 9.6
- AVPR2 (arginine vasopressin receptor 2): biochemical pActivity 6.68
- OXTR (oxytocin receptor): cellular pActivity 7.39

Compound: D[Leu4,Dab8]VP
